GO term: temperature homeostasis
Species: Macaca mulatta
Database: Gene Ontology annotations
Description: A homeostatic process in which an organism modulates its internal body temperature.
Identifier: GO:0001659
Synonyms: thermoregulation
Parent terms: is a multicellular organismal-level homeostasis
Child terms with annotated genes: circadian temperature homeostasis (3); adaptive thermogenesis (15)
Aspect: biological process
Evidence codes: IBA biological aspect of ancestor; IEA electronic annotation

Genes annotated directly (2):
- DNAJC28 (DnaJ heat shock protein family (Hsp40) member C28): involved in, IBA
- HCRT (hypocretin neuropeptide precursor): involved in, IBA

Genes annotated directly: involved in, IEA (5):
- NAPEPLD (N-acyl phosphatidylethanolamine phospholipase D)
- SQSTM1 (sequestosome 1)
- FTO (FTO alpha-ketoglutarate dependent dioxygenase)
- ACADVL (acyl-CoA dehydrogenase very long chain)
- NMU (neuromedin U)

Further genes annotated to more specific terms (18):
ADISSP, ALPL, APPL2, CLMB, EGR1, HNRNPU, NR1D1, PM20D1, S100B, SCT, SLC25A4, SORL1, TNFRSF11A, TRPV4, UCP1, UCP2, UCP3, ZBTB7B
